Structure: somite 6
Species: Danio rerio
Database: Alliance of Genome Resources curated wild-type expression
Description: Undifferentiated mesodermal component of early trunk segment 6 or metamere, derived from paraxial mesoderm; forms the myotome, sclerotome and perhaps dermatome.
Identifier: ZFA:0000982
Parent terms: is a somite
Child terms with annotated genes: muscle pioneer somite 6 (1)
Aspect: zebrafish anatomy

Genes expressed here (5):
- hoxc6a (homeobox C6a): (Segmentation:10-13 somites, immunohistochemistry) PMID:11688558
- hoxc8a (homeobox C8a): (Pharyngula:Prim-25, RNA in situ) PMID:17851529
- myhz1.1 (myosin, heavy polypeptide 1.1, skeletal muscle): (Larval:Protruding-mouth, RNA in situ) PMID:24523292; (Hatching:Pec-fin, RNA in situ) PMID:24523292
- myhz1.2 (myosin, heavy polypeptide 1.2, skeletal muscle): (Larval:Protruding-mouth, RNA in situ) PMID:24523292; (Hatching:Pec-fin, RNA in situ) PMID:24523292
- sox11a (SRY-box transcription factor 11a): (Segmentation:14-19 somites, RNA in situ) PMID:10741422

Further genes annotated to more specific terms (1):
- plce1 (phospholipase C, epsilon 1)
